positive regulation of translational initiation in response to stress
Drosophila melanogaster, Gene Ontology annotations

Any process that activates or increases the frequency, rate or extent of translation initiation as a result of a stimulus indicating the organism is under stress.

Identifier: GO:0032058
Synonyms: up regulation of translation initiation in response to stress; up-regulation of translation initiation in response to stress; upregulation of translation initiation in response to stress
Parent terms: is a positive regulation of translational initiation; part of response to stress
Aspect: biological process
Evidence codes: IMP mutant phenotype

Genes annotated directly (1):
- CG7857 (uncharacterized protein): involved in, IMP PMID:39127721
